Set: DOHH-2
Species: Homo sapiens
Database: Harmonizome dataset Sanger Dependency Map Cancer Cell Line Proteomics
Description: cell line derived from B-Cell Non-Hodgkin's Lymphoma Metastasis (Cell Model Passports, SIDM00981)
Link: https://cellmodelpassports.sanger.ac.uk/passports/SIDM00981
Set type: cell line
Association: gene-cell line associations by differential expression of genes across cell lines
Measurement: protein expression by mass spectrometry

Higher abundance (100):
- BEND2 (BEN domain containing 2)
- ELF1 (E74 like ETS transcription factor 1)
- PTPRF (protein tyrosine phosphatase receptor type F)
- HAT1 (histone acetyltransferase 1)
- FAIM (Fas apoptotic inhibitory molecule)
- MET (MET proto-oncogene, receptor tyrosine kinase)
- FAM107B (family with sequence similarity 107 member B)
- ATXN10 (ataxin 10)
- CHURC1 (churchill domain containing 1)
- RPLP0 (ribosomal protein lateral stalk subunit P0)
- ASNS (asparagine synthetase (glutamine-hydrolyzing))
- MROH2B (maestro heat like repeat family member 2B)
- EIF4H (eukaryotic translation initiation factor 4H)
- RFC5 (replication factor C subunit 5)
- EIF1AY (eukaryotic translation initiation factor 1A Y-linked)
- POLA2 (DNA polymerase alpha 2, accessory subunit)
- LIG1 (DNA ligase 1)
- CKAP5 (cytoskeleton associated protein 5)
- PFAS (phosphoribosylformylglycinamidine synthase)
- CORO1A (coronin 1A)
- POLD2 (DNA polymerase delta 2, accessory subunit)
- SUGT1 (SGT1 assembly cochaperone of MIS12 kinetochore complex)
- RFC1 (replication factor C subunit 1)
- F2 (coagulation factor II, thrombin)
- ALDH1A2 (aldehyde dehydrogenase 1 family member A2)
- PLEKHF2 (pleckstrin homology and FYVE domain containing 2)
- RRM1 (ribonucleotide reductase catalytic subunit M1)
- PPIH (peptidylprolyl isomerase H)
- PARP1 (poly(ADP-ribose) polymerase 1)
- CCDC7 (coiled-coil domain containing 7)
- GGA2 (golgi associated, gamma adaptin ear containing, ARF binding protein 2)
- RBBP4 (RB binding protein 4, chromatin remodeling factor)
- EFR3A (EFR3 homolog A)
- RFC3 (replication factor C subunit 3)
- MID1 (midline 1)
- SMC4 (structural maintenance of chromosomes 4)
- HMGCS1 (3-hydroxy-3-methylglutaryl-CoA synthase 1)
- C9orf50 (chromosome 9 open reading frame 50)
- KIF14 (kinesin family member 14)
- KLHDC4 (kelch domain containing 4)
- NIBAN2 (niban apoptosis regulator 2)
- SAMHD1 (SAM and HD domain containing deoxynucleoside triphosphate triphosphohydrolase 1)
- DHFR (dihydrofolate reductase)
- SYF2 (SYF2 pre-mRNA splicing factor)
- KPNA3 (karyopherin subunit alpha 3)
- BPNT1 (3'(2'), 5'-bisphosphate nucleotidase 1)
- GHRH (growth hormone releasing hormone)
- SWAP70 (switching B cell complex subunit SWAP70)
- LRRK1 (leucine rich repeat kinase 1)
- DDB1 (damage specific DNA binding protein 1)
- COPS6 (COP9 signalosome subunit 6)
- RRM2 (ribonucleotide reductase regulatory subunit M2)
- PNRC1 (proline rich nuclear receptor coactivator 1)
- DCK (deoxycytidine kinase)
- PBK (PDZ binding kinase)
- CBFB (core-binding factor subunit beta)
- IPO5 (importin 5)
- DUT (deoxyuridine triphosphatase)
- DNMT1 (DNA methyltransferase 1)
- NCAPD2 (non-SMC condensin I complex subunit D2)
- DBNL (drebrin like)
- MTCH1 (mitochondrial carrier 1)
- NUDCD3 (NudC domain containing 3)
- CENPH (centromere protein H)
- RB1 (RB transcriptional corepressor 1)
- NFKB1 (nuclear factor kappa B subunit 1)
- TBC1D4 (TBC1 domain family member 4)
- PTPRU (protein tyrosine phosphatase receptor type U)
- PLEKHF1 (pleckstrin homology and FYVE domain containing 1)
- STX7 (syntaxin 7)
- CDC123 (cell division cycle 123)
- SNU13 (small nuclear ribonucleoprotein 13)
- ACTR2 (actin related protein 2)
- RFTN1 (raftlin, lipid raft linker 1)
- NTF3 (neurotrophin 3)
- METAP2 (methionyl aminopeptidase 2)
- GPR179 (G protein-coupled receptor 179)
- RFC2 (replication factor C subunit 2)
- KIF11 (kinesin family member 11)
- ACTR3 (actin related protein 3)
- EZR (ezrin)
- PSMG2 (proteasome assembly chaperone 2)
- NUDT1 (nudix hydrolase 1)
- HDDC2 (HD domain containing 2)
- TRMT2B (tRNA methyltransferase 2B)
- STK4 (serine/threonine kinase 4)
- EIF3M (eukaryotic translation initiation factor 3 subunit M)
- LAMA1 (laminin subunit alpha 1)
- TACC3 (transforming acidic coiled-coil containing protein 3)
- GABARAPL2 (GABA type A receptor associated protein like 2)
- CSK (C-terminal Src kinase)
- PGM2L1 (phosphoglucomutase 2 like 1)
- REL (REL proto-oncogene, NF-kB subunit)
- DDX39A (DExD-box helicase 39A)
- LAP3 (leucine aminopeptidase 3)
- EIF3B (eukaryotic translation initiation factor 3 subunit B)
- CDCA8 (cell division cycle associated 8)
- PLEKHG4B (pleckstrin homology and RhoGEF domain containing G4B)
- ISG20 (interferon stimulated exonuclease gene 20)
- GRWD1 (glutamate rich WD repeat containing 1)

Lower abundance (98):
ACP2, AGBL5, AGPAT1, ALKBH1, ARFGAP3, ATL3, ATP2C1, ATRN, BCKDK, CAMK2G, CASP8, CCNYL1, CD151, CD59, CDC42EP4, CKAP4, CLCA1, CNPY2, CTNNB1, CTNND1, CTTN, DDX3X, DHRS11, DTL, DYNLL1P7,
EI24, ELOVL1, ERAP2, ERCC5, ERCC6, EXD2, GDAP1, GLB1, GNS, GOLIM4, HSP90B1, HSPB8, IBA57, ISCA1, ITPR2, ITPRIP, KANK4, KIDINS220, KRAS, LOC100131795, LUZP1, MAP7, MARCKS, MBOAT7, MCAT,
MPPE1, NCSTN, NDUFAF5, NECTIN3, NME3, NUCB2, OSBPL2, PAK1, PALS1, PCCB, PDIA5, PIGS, PKN2, PKP4, PLGRKT, POLR3E, PPIG, PRKCSH, RAB1A, RAB31, RCN2, RETSAT, RHOC, SCAMP4, SDAD1,
SERPINH1, SLC25A24, SLC39A6, SNX29, SPTBN1, STAT5A, SUN2, TAB2, TACC1, TESC, THBS1, TMEM179B, TMEM59, TNRC6B, TOR1AIP1, TPMT, TRAJ9, TSPYL1, TXNDC12, VAC14, VTI1B, YTHDC1, ZNF629
